Kinase: CDK4 (cyclin dependent kinase 4)
Species: Homo sapiens
Database: KEA3, PTMsigDB library
Content: substrates from PTMsigDB

Substrates (21):
- RB1 (RB transcriptional corepressor 1)
- BRCA1 (BRCA1 DNA repair associated)
- RBL1 (RB transcriptional corepressor like 1)
- SPOP (speckle type BTB/POZ protein)
- EGLN2 (egl-9 family hypoxia inducible factor 2)
- MEF2D (myocyte enhancer factor 2D)
- RASSF1 (Ras association domain family member 1)
- GATA4 (GATA binding protein 4)
- SMAD3 (SMAD family member 3)
- FOXM1 (forkhead box M1)
- TCF3 (transcription factor 3)
- DNMT1 (DNA methyltransferase 1)
- MDM4 (MDM4 regulator of p53)
- WDR77 (WD repeat domain 77)
- TP53 (tumor protein p53)
- CELF1 (CUGBP Elav-like family member 1)
- RBL2 (RB transcriptional corepressor like 2)
- PELP1 (proline, glutamate and leucine rich protein 1)
- FOXO1 (forkhead box O1)
- RUNX3 (RUNX family transcription factor 3)
- SOD2 (superoxide dismutase 2)
